Organism: Bos taurus
Source: Gene Ontology annotations
Aspect: molecular function
Evidence codes: IBA biological aspect of ancestor; IEA electronic annotation; ISS sequence or structural similarity

Genes annotated directly (1):
- MMUT: enables, IEA; ISS; IBA

GO term: methylmalonyl-CoA mutase activity
Catalysis of the reaction: (R)-methylmalonyl-CoA = succinyl-CoA.
Identifier: GO:0004494
Parent terms: is a intramolecular transferase activity
